# MXI1 (MAX interactor 1, dimerization protein)

Organism: Homo sapiens
Source: ChEA3, ARCHS4 co-expression library
Content: the 300 genes whose expression follows the factor's most closely across public RNA-seq samples

Co-expressed genes (300):
BNIP3L, EPB41, MARCHF8, SNCA, DCAF12, MKRN1, SLC25A37, TENT5C, TCP11L2, FBXO7, STRADB, YOD1, FOXO3, TRIM58, ALAS2, ADIPOR1, DMTN, RIOK3, KAT2B, MBNL3, EPB42, MIMS2, HEMGN, TMCC2, RBM38,
FECH, OSBP2, OR2W3, RNF10, GYPC, BPGM, WNK1, TRAK2, SMCHD1, SLC25A39, LRRK2, FOXO4, WDR26, KDM7A, XK, MARF1, PPP3R1, PHOSPHO1, HBQ1, TRIM10, ANK1, PPM1A, E2F3P1, YPEL3, UBE2H,
HBB, UBXN6, SPATA20P1, TLCD4, HBA1, NCOA4, TBCEL, R3HDM4, LYST, DNAJB2, CDKN1B, AHSP, SPTB, GMPR, SORL1, CPEB4, SIAH2, BCL2L1, HBD, MXD1, CR1, YBX3, CR1L, ZER1, MTURN,
GYPA, GSPT1, PCGF5, HBA2, HERC1, USP15, RUNDC3A, SSH2, SLC4A1, RNF11, FBXO9, SESN3, PPP2R5B, MEGF9, USP12, RASSF2, XPO7, SNRPB, MBP, EGLN1, ATM, NATD1, QKI, MORC3, ZBTB18,
PICALM, IQSEC1, CCNI, PIM1, BAG1, GYPB, DNAJC6, TRANK1, SLFN14, PLEKHB1, BLVRB, ACSL6, KIAA0513, RAB2B, GLRX5, CBX7, PLXNC1, PLP1, HBM, WBP2, FKBP8, SEPTIN4, TSPAN5, ITPKB, GPR146,
HECTD4, GPCPD1, FAXDC2, NDRG2, GNAO1, TMEM154, PFN1, MPP1, GABBR1, NIN, RBM33, MOBP, EIF4E3, SLC14A1, PRKCB, MNDA, ATP1B2, NIBAN1, HAGH, CTNND2, SLAIN1, NCAM1, CADM2, PTPRJ, ADGRE3,
PHF21A, JAZF1, FAM168A, OPTN, HCG27, CLCN3, LPIN2, CA1, ERBIN, SYT11, WDFY3, FYB1, SPTA1, THRA, TLR1, GAS7, PIP4K2A, TSPO2, BOD1L1, FRY, KDM5A, SCD5, CDC34, RAB6B, NDFIP1,
CCNG2, CREBRF, KLF3, STX7, PINK1, FGF1, LMTK1, MTND5P24, TECPR2, KAT6A, MBOAT2, KIF5A, EIF5A, B3GAT1, BLTP1, TLR8, SIK3, SOX6, TNFRSF10C, SELENBP1, ASCC2, YPEL4, SEC14L1, GVINP1, ATP1A2,
ANKRD44, NUDT4, EIF2AK1, RANBP10, KDM3A, PCMTD1, ADRM1, MAN2A2, GLT1D1, OPALIN, RAN, NCOA1, ADD1, NDRG4, SECISBP2L, GPRC5B, ERMN, WDTC1, PRMT1, GUK1, PTPRC, ZDHHC4P1, IDS, PAQR6, SOS2,
NPRL3, RIPOR2, GCA, CCT7, RHCE, RNF144A, TRIM2, KCNJ9, GABARAPL2, ARHGAP21, DOCK8, VNN2, CLIP3, MARK3, MTMR10, MCTP2, ABCC13, PSMC3, ZRANB1, SLC12A6, FAM117A, TAL1, SMIM1, KBTBD11, EIF6,
TMOD2, UBR2, KIF1B, XRCC6, TLR6, BCAS1, CSPG5, ABCB10, RBFOX1, FAIM2, PRR18, KMT2C, TTYH2, MAPT, KCNA2, RESF1, SNAP91, VAMP2, TPPP, MAP3K1, DDOST, CFL1, ILF2, APLP1, CCT6A,
AHCY, ZBTB25, SAE1, BTN3A1, ENO2, GLUL, ERMAP, CFLAR, TERF2IP, TESC, DNM3, TMEM170B, GPM6B, RAB5B, CAMK2N1, NAPB, ARHGEF12, LGI3, RPN2, HSPE1P18, UTRN, RAPGEF4, XRN1, RETREG2, KIF5C
